# abnormal B cell selection

Organism: Mus musculus
Source: Mouse Genome Informatics, Mammalian Phenotype annotations of single-gene genotypes

anomaly in the process dependent upon B cell antigen receptor signaling in response to self or foreign antigen through which B cells are selected for survival

Genes whose perturbation gives this phenotype (1):
- Icos (inducible T cell co-stimulator): Icos<tm1.1Wks>/Icos<tm1.1Wks> PMID:19915142

Identifier: MP:0004942
Parent terms: is a abnormal B cell differentiation
